Organism: Rattus norvegicus
Source: Gene Ontology annotations
Aspect: molecular function
Evidence codes: IBA biological aspect of ancestor; IEA electronic annotation; ISO sequence orthology

Genes annotated directly (4):
- Gal3st1 (galactose-3-O-sulfotransferase 1): enables, IEA; IBA; ISO
- Gal3st2 (galactose-3-O-sulfotransferase 2): enables, IEA
- Gal3st3 (galactose-3-O-sulfotransferase 3): enables, IEA
- Gal3st4 (galactose-3-O-sulfotransferase 4): enables, IEA

GO term: galactosylceramide sulfotransferase activity
Catalysis of the reaction: 3'-phosphoadenosine 5'-phosphosulfate + a galactosylceramide = adenosine 3',5'-bisphosphate + a galactosylceramidesulfate.
Identifier: GO:0001733
Synonyms: cerebroside sulfotransferase activity; galactosylceramide sulphotransferase activity
Parent terms: is a galactose 3-O-sulfotransferase activity
